Pseudomonas syringae pv. actinidiae: curated Gene Ontology annotations
Source: UniProt-GOA
Evidence codes: EXP inferred from experiment

levansucrase activity (molecular function, GO:0050053)
- lscgamma (Levansucrase Lscgamma): enables, EXP PMID:33675829
- lscbeta (Levansucrase Lscbeta): enables, EXP PMID:33675829
